Branchiostoma floridae: curated Gene Ontology annotations
Source: UniProt-GOA
Evidence codes: IC inferred by curator; IDA direct assay; ISS sequence or structural similarity

2-oxoglutarate-dependent dioxygenase activity (molecular function, GO:0016706)
- BRAFLDRAFT_123918 (Bifunctional lysine-specific demethylase and histidyl-hydroxylase NO66): enables, ISS

5-hydroxymethyl-dUMP N-hydrolase activity (molecular function, GO:0070694)
- BRAFLDRAFT_288561 (5-hydroxymethyl-dUMP N-hydrolase): enables, ISS; enables, ISS (has input 5-hydroxymethyluridine-2'-deoxy-5'-phosphate(2-); has output 2-deoxy-D-ribofuranose 5-phosphate(2-); has output 5-hydroxymethyluracil)

ATP hydrolysis activity (molecular function, GO:0016887)
- Q93131 (Actin, cytoplasmic): enables, ISS
- Q93132 (Actin, muscle): enables, ISS

G protein-coupled receptor activity (molecular function, GO:0004930)
- QRFPR (QRFP-like peptide receptor): enables, IDA (has input UniProtKB:C3Z6E6) PMID:25449662

G protein-coupled receptor binding (molecular function, GO:0001664)
- QRFP (QRFP-like peptide): enables, IDA (has input UniProtKB:C3ZQF9) PMID:25449662

chromatin binding (molecular function, GO:0003682)
- BAP1 (Ubiquitin carboxyl-terminal hydrolase BAP1): enables, ISS

cysteine-type deubiquitinase activity (molecular function, GO:0004843)
- BAP1: enables, ISS

cytochrome-c oxidase activity (molecular function, GO:0004129)
- COII (Cytochrome c oxidase subunit 2): enables, ISS
- COIII (Cytochrome c oxidase subunit 3): enables, ISS

histone H2A deubiquitinase activity (molecular function, GO:0140950)
- MYSM1 (Histone H2A deubiquitinase MYSM1): enables, ISS

histone H3K36 demethylase activity (molecular function, GO:0051864)
- BRAFLDRAFT_123918: enables, ISS

histone H3K4me/H3K4me2/H3K4me3 demethylase activity (molecular function, GO:0034647)
- BRAFLDRAFT_123918: enables, ISS

histone binding (molecular function, GO:0042393)
- MYSM1: enables, ISS

iron ion binding (molecular function, GO:0005506)
- BRAFLDRAFT_123918: enables, ISS

metal-dependent deubiquitinase activity (molecular function, GO:0140492)
- MYSM1: enables, ISS

peptidoglycan binding (molecular function, GO:0042834)
- BRAFLDRAFT_66946 (Leucine-rich repeat-containing protein Bf66946): enables, IDA PMID:26821753

polyubiquitin modification-dependent protein binding (molecular function, GO:0031593)
- BABAM2 (BRISC and BRCA1-A complex member 2): enables, ISS

transcription coactivator activity (molecular function, GO:0003713)
- MYSM1: enables, ISS

ubiquitin-protein transferase activity (molecular function, GO:0004842)
- BRAFLDRAFT_259979 (Ubiquitin-conjugating enzyme E2 S): contributes to, ISS

BRCA1-A complex (cellular component, GO:0070531)
- BABAM2: part of, ISS

BRISC complex (cellular component, GO:0070552)
- BABAM2: part of, ISS

Golgi apparatus (cellular component, GO:0005794)
- BRAFLDRAFT_113714 (Ubiquitin-like modifier-activating enzyme 5): located in, ISS

PR-DUB complex (cellular component, GO:0035517)
- BAP1: part of, ISS

anaphase-promoting complex (cellular component, GO:0005680)
- BRAFLDRAFT_259979: part of, ISS

cytoplasm (cellular component, GO:0005737)
- BAP1: located in, ISS
- BABAM2: located in, ISS
- BRAFLDRAFT_113714: located in, ISS
- BRAFLDRAFT_288561: located in, ISS

endoplasmic reticulum (cellular component, GO:0005783)
- BRAFLDRAFT_114851 (DDRGK domain-containing protein 1): located in, ISS

endoplasmic reticulum membrane (cellular component, GO:0005789)
- BRAFLDRAFT_113714: located in, ISS
- BRAFLDRAFT_114851: located in, ISS

extracellular region (cellular component, GO:0005576)
- QRFP: located in, IC PMID:25449662

mitochondrial inner membrane (cellular component, GO:0005743)
- COII: located in, ISS
- COIII: located in, ISS
- MT-CYB (Cytochrome b): located in, ISS

nucleus (cellular component, GO:0005634)
- BAP1: located in, ISS
- MYSM1: located in, ISS
- BABAM2: located in, ISS
- BRAFLDRAFT_113714: located in, ISS
- BRAFLDRAFT_288561: located in, ISS
- BRAFLDRAFT_123918: located in, ISS

plasma membrane (cellular component, GO:0005886)
- QRFPR: located in, IDA PMID:25449662
- BRAFLDRAFT_66946: located in, IDA PMID:26821753

anaphase-promoting complex-dependent catabolic process (biological process, GO:0031145)
- BRAFLDRAFT_259979: involved in, ISS

cellular response to peptide (biological process, GO:1901653)
- QRFPR: involved in, IDA (has input UniProtKB:C3Z6E6) PMID:25449662

chromatin remodeling (biological process, GO:0006338)
- MYSM1: involved in, ISS

deoxyribonucleoside monophosphate catabolic process (biological process, GO:0009159)
- BRAFLDRAFT_288561: involved in, ISS

double-strand break repair (biological process, GO:0006302)
- BABAM2: involved in, ISS

exit from mitosis (biological process, GO:0010458)
- BRAFLDRAFT_259979: involved in, ISS

free ubiquitin chain polymerization (biological process, GO:0010994)
- BRAFLDRAFT_259979: involved in, ISS

mitotic G2 DNA damage checkpoint signaling (biological process, GO:0007095)
- BABAM2: involved in, ISS

negative regulation of DNA-templated transcription (biological process, GO:0045892)
- BAP1: involved in, ISS
- BRAFLDRAFT_123918: involved in, ISS

nucleoside salvage (biological process, GO:0043174)
- BRAFLDRAFT_288561: involved in, ISS

positive regulation of DNA repair (biological process, GO:0045739)
- BABAM2: involved in, ISS

positive regulation of cell growth (biological process, GO:0030307)
- BRAFLDRAFT_288561: involved in, ISS

positive regulation of transcription by RNA polymerase II (biological process, GO:0045944)
- MYSM1: involved in, ISS

positive regulation of ubiquitin protein ligase activity (biological process, GO:1904668)
- BRAFLDRAFT_259979: involved in, ISS

protein K11-linked ubiquitination (biological process, GO:0070979)
- BRAFLDRAFT_259979: involved in, ISS

protein K48-linked deubiquitination (biological process, GO:0071108)
- BAP1: involved in, ISS

protein K69-linked ufmylation (biological process, GO:1990592)
- BRAFLDRAFT_114851: involved in, ISS

protein deubiquitination (biological process, GO:0016579)
- BAP1: involved in, ISS

regulation of cell cycle (biological process, GO:0051726)
- BAP1: involved in, ISS

regulation of cell growth (biological process, GO:0001558)
- BAP1: involved in, ISS

response to ionizing radiation (biological process, GO:0010212)
- BABAM2: involved in, ISS
